Relations of Homo sapiens TBC1D12 in curated interaction databases, through Pathway Commons

TBC1D12 interacts with ATG9A (BioGRID) [PMID 34369648]; LAMP2 (BioGRID) [PMID 34079125]; LAMP3 (BioGRID) [PMID 34079125]; NEK4 (IntAct/BioGRID) [PMID 25798074]; RAB11A (BioGRID) [PMID 34079125]; RAB4A (BioGRID) [PMID 34079125]; RAB9A (BioGRID) [PMID 34079125]; SIRT6 (BioGRID) [PMID 34244565]; STX7 (BioGRID) [PMID 34079125]; XPO1 (BioGRID) [PMID 26673895].